Disease: Eiken syndrome
Species: Caenorhabditis elegans
Database: Alliance of Genome Resources disease annotations
Description: A bone development disease characterized by severely delayed ossification primarily of the epiphyses, pelvis, hands, and feet and abnormal bone modeling of the hands and feet that has material basis in homozygous or compound heterozygous mutation in the PTHR1 gene on chromosome 3p21.31.
Identifier: DOID:0111732
Synonyms: bone modeling defect of hands and feet; Eiken skeletal dysplasia
Parent terms: is a autosomal recessive disease; is a osteochondrodysplasia; is a Congenital Foot Deformities; is a Congenital Hand Deformities
Evidence codes: IEA electronic annotation

Associated genes (1):
- pdfr-1 (Calcitonin receptor-like protein 1): implicated via orthology, IEA based on PTH1R (Hsa)
